microRNA set: FBXW7
Species: Homo sapiens
Database: miEAA, NPInter mature

microRNAs (155):
hsa-miR-646 hsa-miR-3122 hsa-miR-422a hsa-miR-20b-3p hsa-miR-106b-3p hsa-miR-106a-3p hsa-miR-548a-5p hsa-miR-507 hsa-miR-132-3p hsa-miR-511-5p hsa-miR-320b hsa-miR-101-3p hsa-miR-211-3p hsa-miR-137-3p hsa-miR-587 hsa-miR-296-3p hsa-miR-195-3p hsa-miR-154-3p hsa-miR-519a-3p hsa-miR-320d hsa-miR-93-3p hsa-miR-30a-3p hsa-miR-424-3p hsa-miR-23b-3p hsa-miR-519c-3p
hsa-miR-4306 hsa-miR-371a-3p hsa-miR-3163 hsa-miR-374b-3p hsa-miR-3064-3p hsa-miR-365a-3p hsa-miR-425-3p hsa-miR-27a-3p hsa-miR-6835-3p hsa-miR-103a-2-5p hsa-miR-330-3p hsa-miR-613 hsa-miR-409-5p hsa-miR-144-3p hsa-miR-557 hsa-miR-27b-3p hsa-miR-1224-3p hsa-miR-559 hsa-miR-92a-1-5p hsa-miR-16-1-3p hsa-miR-708-3p hsa-miR-545-3p hsa-miR-519b-3p hsa-miR-548d-3p hsa-miR-493-5p
hsa-miR-551a hsa-miR-1264 hsa-miR-29b-2-5p hsa-miR-548j-5p hsa-miR-92b-3p hsa-miR-3140-3p hsa-miR-570-3p hsa-miR-4263 hsa-miR-3123 hsa-miR-3192-5p hsa-miR-548c-3p hsa-miR-922 hsa-miR-668-3p hsa-miR-130b-3p hsa-miR-466 hsa-miR-548s hsa-miR-548h-5p hsa-miR-367-3p hsa-miR-200a-5p hsa-miR-1248 hsa-miR-4298 hsa-miR-6866-3p hsa-miR-25-3p hsa-miR-513a-3p hsa-miR-4644
hsa-miR-298 hsa-miR-551b-3p hsa-miR-376c-3p hsa-miR-3161 hsa-miR-3199 hsa-miR-378a-3p hsa-miR-622 hsa-miR-4252 hsa-miR-15b-3p hsa-miR-376a-3p hsa-miR-3121-3p hsa-miR-4276 hsa-miR-324-3p hsa-miR-551b-5p hsa-miR-1302 hsa-miR-4314 hsa-miR-214-3p hsa-miR-603 hsa-miR-32-3p hsa-miR-519d-3p hsa-miR-761 hsa-miR-4325 hsa-miR-141-3p hsa-miR-30d-3p hsa-miR-361-3p
hsa-miR-1236-3p hsa-miR-497-3p hsa-miR-1257 hsa-miR-548p hsa-miR-4282 hsa-miR-107 hsa-miR-320c hsa-miR-378c hsa-miR-548i hsa-miR-548n hsa-miR-938 hsa-miR-4310 hsa-miR-4429 hsa-miR-194-3p hsa-miR-30e-3p hsa-miR-212-5p hsa-miR-185-3p hsa-miR-503-5p hsa-miR-202-3p hsa-miR-548w hsa-miR-3119 hsa-miR-576-3p hsa-miR-335-3p hsa-miR-29c-3p hsa-miR-548x-3p
hsa-miR-4305 hsa-miR-5688 hsa-miR-3187-3p hsa-miR-579-3p hsa-miR-590-3p hsa-miR-130a-3p hsa-miR-598-3p hsa-miR-664a-3p hsa-miR-23a-3p hsa-miR-188-3p hsa-miR-2278 hsa-miR-4291 hsa-miR-15a-3p hsa-miR-29a-3p hsa-miR-6838-5p hsa-miR-376b-3p hsa-miR-544a hsa-miR-382-5p hsa-miR-561-3p hsa-miR-363-3p hsa-miR-4259 hsa-miR-526b-3p hsa-miR-488-3p hsa-miR-495-3p hsa-miR-548b-3p
hsa-miR-204-3p hsa-miR-338-3p hsa-miR-588 hsa-miR-3120-3p hsa-miR-577
